liver (part 3 of 5)
Danio rerio, Alliance of Genome Resources curated wild-type expression

Solid compound organ with three lobes that has many functions including bile production, blood detoxification, the production of critical plasma proteins and clotting factors, complement proteins  and the storage of many substances, such as lipids, amino acids, iron, and glycogen. Female fish produce vitellogenins in the liver.

Identifier: ZFA:0000123
Parent terms: is a anatomical entity; is a solid compound organ; part of liver and biliary system; part of digestive system
Child terms with annotated genes: hepatic portal vein (1); hepatic sinusoid (6); bile canaliculus (1); intrahepatic bile duct (9); hepatocyte (34)
Aspect: zebrafish anatomy

Genes expressed here, continued:
- acox3: (Larval:Days 14-20, RT-PCR) PMID:26583037; (Pharyngula:High-pec, RNA in situ); 6 more
- abcb4: (Pharyngula:High-pec, RNA in situ) PMID:25193616; (Adult, RNA in situ) PMID:34921178; 9 more
- sp2: (Adult, RT-PCR) PMID:19959469
- slc25a3b: (Larval:Protruding-mouth, RNA in situ); (Larval:Day 5, RNA in situ)
- nr1h3: (Larval:Day 4, RNA in situ) PMID:18297735; (Larval:Protruding-mouth, RNA in situ) PMID:18297735; 1 more
- cacnb2b: (Adult, RT-PCR) PMID:18419826
- pacsin3 (protein kinase C and casein kinase substrate in neurons 3): (Adult, RT-PCR) PMID:35616009
- ifit16: (Adult, RT-PCR) PMID:24950240
- slc16a10 (solute carrier family 16 member 10): (Hatching:Long-pec, RNA in situ) PMID:23161551
- tenm3: (Pharyngula:Prim-25, RNA in situ); (Pharyngula:Prim-15, RNA in situ); 2 more
- nucb2a: (Adult, RT-PCR) PMID:25260251
- wrap73: (Adult, RT-PCR) PMID:33693649
- asl: (Adult, RT-PCR) PMID:23576614
- sec61a1a: (Larval:Day 5, RNA in situ)
- slco2b1: (Adult, RT-PCR) PMID:19931635
- e2f3: (Adult, RT-PCR) PMID:26052340
- cldn11b: (Adult, RT-PCR) PMID:20553723
- nucb2b: (Adult, RT-PCR) PMID:25260251
- cat: (Pharyngula:High-pec, RNA in situ); (Larval:Day 5, RNA in situ) PMID:28652605; 5 more
- proca: (Pharyngula:High-pec, RNA in situ); (Larval:Day 5, RNA in situ); 2 more
- comtd1a: (Larval:Day 4, RNA in situ) PMID:28982700
- osbpl2b: (Larval:Day 4, RNA in situ) PMID:27063776; (Hatching:Long-pec, RNA in situ) PMID:27063776; 6 more
- tcf7: (Larval:Day 4, RNA in situ) PMID:19374549; (Larval:Protruding-mouth, RNA in situ) PMID:19374549
- hspd1: (Pharyngula:Prim-15, RNA in situ); (Pharyngula:High-pec, RNA in situ); 2 more
- esrp1: (Adult, RT-PCR) PMID:39621022
- pth1r (parathyroid hormone 1 receptor): (Adult, RT-PCR) PMID:25872007
- gck: (Larval:Day 4, expression assay) PMID:39580550; (Larval:Day 4, RNA in situ) PMID:39580550; 10 more
- atg7 (ATG7 autophagy related 7 homolog (S. cerevisiae)): (Adult, RT-PCR) PMID:34111526; (Adult, RT-PCR) PMID:28924380
- txnl4a: (Larval:Day 4, RT-PCR) PMID:23697887; (Larval:Day 5, RT-PCR) PMID:23697887; 1 more
- plce1 (phospholipase C, epsilon 1): (Hatching:Long-pec, RNA in situ) PMID:19332147
- cyp3a65: (Larval:Protruding-mouth, RT-PCR) PMID:23697887; (Larval:Day 4, RNA in situ) PMID:15922010; 6 more
- akr1a1b: (Adult, RT-PCR) PMID:33251496; (Adult, western) PMID:33251496
- akr1a1a (aldo-keto reductase family 1, member A1a (aldehyde reductase)): (Adult, RT-PCR) PMID:34278746
- glo1: (Pharyngula:High-pec, RNA in situ); (Hatching:Long-pec, RNA in situ)
- mical2b: (Pharyngula:Prim-15, RNA in situ); (Pharyngula:Prim-25, RNA in situ)
- hspe1: (Pharyngula:Prim-25, RNA in situ); (Hatching:Long-pec, RNA in situ); 3 more
- aldh6a1: (Pharyngula:High-pec, RNA in situ); (Hatching:Long-pec, RNA in situ)
- cxcr1: (Adult, RT-PCR) PMID:19941893
- fabp1b.1 (fatty acid binding protein 1b, tandem duplicate 1): (Adult, RT-PCR) PMID:26658423; (Adult, RT-PCR) PMID:26052340; 2 more
- rgma: (Adult, RT-PCR) PMID:21283739
- slc26a6.1: (Adult, RT-PCR) PMID:19641131
- rnu12: (Adult, RNA in situ) PMID:18022366
- col4a1: (Pharyngula:Prim-25, RT-PCR) PMID:37002899
- crp3: (Adult, RT-PCR) PMID:28915434
- igfbp2a: (Larval:Day 5, RNA in situ); (Larval:Day 5, RNA in situ) PMID:16631158; 10 more
- neu3.5: (Adult, RT-PCR) PMID:30405127; (Adult, RT-PCR) PMID:32686823
- c1qa: (Adult, RT-PCR) PMID:20615881
- lepa: (Adult, RT-PCR) PMID:19293295; (Adult, RT-PCR) PMID:22841760
- apoc2: (Larval:Protruding-mouth, RNA in situ) PMID:16631158; (Larval:Day 5, RNA in situ) PMID:16631158; 2 more
- igf2b: (Adult, RT-PCR) PMID:35293264; (Adult, RT-PCR) PMID:19759899; 4 more
- mgst1.1: (Adult, RT-PCR) PMID:25461745
- mxa (myxovirus (influenza) resistance A): (Adult, RT-PCR) PMID:27856326
- prf1.2: (Adult, RT-PCR) PMID:26087843
- thrb: (Adult, RT-PCR) PMID:27580812
- hey1: (Larval:Day 5, RNA in situ) PMID:37009823
- gata4: (Larval:Day 6, RNA in situ) PMID:15013808; (Pharyngula:Prim-15, RNA in situ) PMID:34572426; 5 more
- igf2bp1: (Larval:Day 4, RNA in situ) PMID:32240777; (Larval:Protruding-mouth, RNA in situ) PMID:32240777; 1 more
- adamts12: (Adult, RT-PCR) PMID:25879701
- ugt5b1: (Adult, RT-PCR) PMID:24728488
- hsd17b3 (hydroxysteroid 17-beta dehydrogenase 3): (Adult, RT-PCR) PMID:16216911
- tfr2: (Hatching:Long-pec, RNA in situ) PMID:19047682; (Adult, western) PMID:29897731
- cers3b: (Larval:Day 5, RNA in situ) PMID:23203913
- adgrf9: (Adult, RT-PCR) PMID:25715737
- oprl1: (Adult, RT-PCR) PMID:21247980
- dact2 (dishevelled binding antagonist of beta catenin 2): (Adult, RNA in situ) PMID:31983425
- slc43a1a: (Pharyngula:Prim-25, RNA in situ); (Pharyngula:Prim-15, RNA in situ)
- spx: (Adult, RT-PCR) PMID:23623870
- ptger4a: (Larval:Protruding-mouth, RNA in situ) PMID:24530296
- gig2q: (Adult, RT-PCR) PMID:23593256
- grwd1: (Hatching:Long-pec, RNA in situ); (Pharyngula:High-pec, RNA in situ)
- ddx39ab: (Larval:Day 4, RNA in situ) PMID:29636379
- tbc1d10ab: (Larval:Protruding-mouth, RNA in situ) PMID:34843939; (Hatching:Long-pec, RNA in situ) PMID:34843939
- skp2: (Pharyngula:High-pec, RNA in situ); (Hatching:Long-pec, RNA in situ)
- klf17: (Adult, RT-PCR) PMID:35222539
- gli2a: (Larval:Day 5, RT-PCR) PMID:23336978
- cfhl4: (Adult, RT-PCR) PMID:20668901
- glulb: (Adult, RT-PCR) PMID:22750401
- fgfrl1a: (Pharyngula:High-pec, RNA in situ); (Pharyngula:Prim-25, RNA in situ); 4 more
- pomt1: (Adult, RT-PCR) PMID:20466645
- ttr: (Larval:Day 4, RNA in situ) PMID:28982700; (Larval:Day 5, RNA in situ)
- cox6a1: (Adult, RT-PCR) PMID:20233836
- c3a.2: (Larval:Protruding-mouth, RNA in situ) PMID:37175447; (Larval:Day 4, RNA in situ) PMID:37175447; 2 more
- gja3: (Adult, RT-PCR) PMID:18649188
- cxcl11.3: (Adult, RT-PCR) PMID:18778789
- utp23: (Pharyngula:Prim-25, RNA in situ); (Pharyngula:Prim-15, RNA in situ); 2 more
- slc15a1b (solute carrier family 15 member 1b): (Adult, RT-PCR) PMID:30615194
- ptger2b (prostaglandin E receptor 2b (subtype EP2)): (Adult, RT-PCR) PMID:23770421
- nherf1a: (Pharyngula:High-pec, RNA in situ); (Hatching:Long-pec, RNA in situ); 2 more
- ncor2 (nuclear receptor corepressor 2): (Adult, RT-PCR) PMID:26289800; (Adult, RT-PCR) PMID:27756201
- tomm20a: (Pharyngula:High-pec, RNA in situ); (Hatching:Long-pec, RNA in situ)
- pdlim5a: (Larval:Day 4, RNA in situ) PMID:17937393
- rho: (Adult, expression assay) PMID:26450929
- zgc:77938 (zgc:77938): (Larval:Day 5, RNA in situ); (Pharyngula:High-pec, RNA in situ); 1 more
- ftr51: (Adult, RT-PCR) PMID:28461211
- gclm: (Pharyngula:High-pec, RNA in situ); (Hatching:Long-pec, RNA in situ)
- apoc1: (Adult, RT-PCR) PMID:16631158; (Larval:Protruding-mouth, RNA in situ) PMID:16631158; 2 more
- col28a1a: (Adult, immunohistochemistry) PMID:26235539
- nr5a2 (nuclear receptor subfamily 5, group A, member 2): (Larval:Protruding-mouth, RNA in situ) PMID:28642062; (Larval:Protruding-mouth, RNA in situ) PMID:27474396; 12 more
- snx1a: (Larval:Protruding-mouth, RNA in situ) PMID:22213104
- gstt2: (Adult, RT-PCR) PMID:25461745
- pycard: (Adult, RT-PCR) PMID:39916610; (Adult, RT-PCR) PMID:30150286; 1 more
- orai2 (ORAI calcium release-activated calcium modulator 2): (Adult, RT-PCR) PMID:30889933
- gpd1b: (Pharyngula:Prim-15, RNA in situ); (Larval:Day 5, RNA in situ); 3 more
- cdipt: (Larval:Protruding-mouth, RNA in situ) PMID:21488074; (Larval:Day 4, RNA in situ) PMID:21488074; 2 more
- mhc1zea: (Adult, RT-PCR) PMID:24287892
- mtf1: (Adult, RT-PCR) PMID:24751692
- adgrg3: (Adult, RT-PCR) PMID:25715737
- nap1l1: (Hatching:Long-pec, RNA in situ); (Pharyngula:High-pec, RNA in situ)
- slc52a3-2b: (Hatching:Long-pec, RNA in situ); (Pharyngula:High-pec, RNA in situ)
- ddx21: (Hatching:Long-pec, RNA in situ); (Pharyngula:High-pec, RNA in situ)
- dpydb: (Pharyngula:Prim-15, RNA in situ); (Larval:Day 5, RNA in situ); 3 more
- pdlim2: (Larval:Day 4, RNA in situ) PMID:17045553
- aqp3a: (Adult, RT-PCR) PMID:19939263
- gpx4b (glutathione peroxidase 4b): (Hatching:Long-pec, RNA in situ); (Pharyngula:Prim-15, RNA in situ); 2 more
- cldnb: (Adult, RT-PCR) PMID:20553723
- tars1: (Hatching:Long-pec, RNA in situ) PMID:30902983; (Larval:Day 4, RNA in situ) PMID:30902983; 1 more
- adprh: (Pharyngula:High-pec, RNA in situ); (Hatching:Long-pec, RNA in situ)
- thraa: (Adult, western) PMID:26802880; (Adult, RT-PCR) PMID:17583703; 1 more
- tlr4ba: (Adult, RT-PCR) PMID:14687933
- pcsk1: (Adult, RT-PCR) PMID:24178295; (Adult, RT-PCR) PMID:19332069
- irf7: (Adult, RT-PCR) PMID:20637800
- cdt1: (Adult, RNA-seq) PMID:37961805
- casp6a: (Larval:Day 4, RNA in situ) PMID:29791492; (Larval:Protruding-mouth, RNA in situ) PMID:29791492
- aplnrb: (Adult, RT-PCR) PMID:30631305
- hs3st1 (heparan sulfate-glucosamine 3-sulfotransferase 1): (Pharyngula:Prim-25, RNA in situ) PMID:17075882
- limk1a: (Larval:Day 4, RNA in situ) PMID:17300993
- bsg: (Larval:Day 5, RNA in situ) PMID:21729873
- pde9aa: (Adult, RT-PCR) PMID:32826058
- hccsb: (Pharyngula:High-pec, RNA in situ); (Hatching:Long-pec, RNA in situ)
- pacsin1a: (Adult, RT-PCR) PMID:35616009
- igdcc4: (Pharyngula:High-pec, RNA in situ); (Hatching:Long-pec, RNA in situ)
- ptger3: (Adult, RT-PCR) PMID:23892039
- e2f8: (Adult, RT-PCR) PMID:26052340
- ins: (Adult, RT-PCR) PMID:28924380; (Adult, RT-PCR) PMID:25759395; 7 more
- tmem18: (Adult, RT-PCR) PMID:33086065
- zgc:113054 (zgc:113054): (Adult, RT-PCR) PMID:22205629; (Pharyngula:Prim-15, RNA in situ); 3 more
- spint2: (Adult, RT-PCR) PMID:29042681
- rassf7b (Ras association domain family member 7b): (Hatching:Long-pec, RNA in situ); (Pharyngula:High-pec, RNA in situ)
- ppp1r1b: (Larval:Day 4, RNA in situ) PMID:27540357; (Larval:Protruding-mouth, RNA in situ) PMID:27540357
- casr: (Adult, RT-PCR) PMID:24169558; (Adult, RT-PCR) PMID:23911792; 3 more
- cox4i2: (Adult, RT-PCR) PMID:20233836; (Adult, RT-PCR) PMID:25519729
- dap3: (Hatching:Long-pec, RNA in situ); (Pharyngula:High-pec, RNA in situ)
- hnf1ba (HNF1 homeobox Ba): (Larval:Protruding-mouth, RNA in situ) PMID:21215262; (Hatching:Long-pec, RNA in situ) PMID:18635606; 1 more
- pum3: (Hatching:Long-pec, RNA in situ); (Pharyngula:High-pec, RNA in situ)
- park7: (Adult, RT-PCR) PMID:17166173
- adamts17: (Adult, RT-PCR) PMID:25879701
- znf687b: (Adult, RT-PCR) PMID:26849110
- mthfd1b: (Hatching:Long-pec, RNA in situ); (Pharyngula:High-pec, RNA in situ); 2 more
- cav4b: (Pharyngula:Prim-15, RNA in situ); (Pharyngula:Prim-25, RNA in situ)
- c1qbp: (Hatching:Long-pec, RNA in situ); (Pharyngula:Prim-15, RNA in situ); 2 more
- wu:fd52f12: (Larval:Days 7-13, RNA in situ)
- adra2b: (Adult, RT-PCR) PMID:16000146; (Adult, RNA in situ) PMID:16000146
- cyp2x12: (Adult, RT-PCR) PMID:16631158
- ptger1b: (Adult, RT-PCR) PMID:22617193
- dio3a: (Adult, RT-PCR) PMID:27580812
- prf1.1: (Adult, RT-PCR) PMID:26087843
- th2 (tyrosine hydroxylase 2): (Adult, RT-PCR) PMID:19603179
- rpl18a: (Hatching:Long-pec, RNA in situ) PMID:23697888
- gatd3: (Pharyngula:High-pec, RNA in situ); (Hatching:Long-pec, RNA in situ); 1 more
- iars1: (Larval:Day 4, RNA in situ) PMID:34872004; (Hatching:Long-pec, RNA in situ) PMID:34872004; 1 more
- gadd45aa: (Adult, RT-PCR) PMID:34111526
- arrdc3a: (Adult, RT-PCR) PMID:23593122
- prickle1a: (Larval:Protruding-mouth, RNA in situ) PMID:21215262
- opa3: (Larval:Day 5, RNA in situ) PMID:20627962
- cyp2ad2: (Adult, RT-PCR) PMID:26227973; (Adult, RT-PCR) PMID:16631158; 4 more
- syt10: (Adult, RNA in situ) PMID:27951453
- sars1: (Larval:Protruding-mouth, RNA in situ) PMID:34872004; (Pharyngula:High-pec, RNA in situ); 3 more
- khdrbs1b: (Adult, RT-PCR) PMID:29354154
- sp1: (Adult, western) PMID:21040790
- cers3a: (Larval:Day 5, RNA in situ) PMID:23203913
- il12bb: (Adult, RT-PCR) PMID:21324528
- kcnh2a: (Adult, RT-PCR) PMID:20438705
- gas5: (Adult, RT-PCR) PMID:38542412
- mhc1zda: (Adult, RT-PCR) PMID:24287892
- eif4g1b: (Larval:Protruding-mouth, RNA in situ); (Larval:Day 5, RNA in situ); 1 more
- cobll1a: (Larval:Protruding-mouth, RNA in situ) PMID:38699158
- mt-co1: (Adult, RT-PCR) PMID:16799861; (Adult, RT-PCR) PMID:15984772
- myca: (Larval:Day 4, RNA in situ) PMID:28642062; (Adult, RT-PCR) PMID:27292639; 4 more
- gig2k: (Adult, RT-PCR) PMID:23593256
- comta (catechol-O-methyltransferase a): (Adult, RNA in situ) PMID:28844929; (Adult, RT-PCR) PMID:28844929
- rxrgb: (Pharyngula:High-pec, RNA in situ); (Hatching:Long-pec, RNA in situ)
- rpl4: (Hatching:Long-pec, RNA in situ) PMID:23697888
- mir10c (microRNA 10c): (Adult, RNA in situ) PMID:27450238
- adamts2a: (Adult, RT-PCR) PMID:25879701
- crp4: (Adult, RT-PCR) PMID:28915434
- ugt5c3: (Adult, RT-PCR) PMID:24728488
- aldh3a2b: (Larval:Day 5, RNA in situ)
- wu:fc18c07 (wu:fc18c07): (Larval:Day 5, RNA in situ)
- pacsin2: (Adult, RT-PCR) PMID:35616009
- irs1: (Adult, RT-PCR) PMID:29390112
- terf1: (Adult, RT-PCR) PMID:28437249
- cebpa: (Juvenile:Days 45-89, RT-PCR) PMID:17997003; (Pharyngula:Prim-25, RNA in situ); 16 more
- cetp: (Larval:Day 5, RNA in situ); (Larval:Day 5, RNA in situ) PMID:28107429; 4 more
- opn1sw1: (Adult, expression assay) PMID:26450929
- ugt1b1: (Adult, RT-PCR) PMID:24728488
- rbm19: (Hatching:Long-pec, RNA in situ) PMID:12874115; (Hatching:Pec-fin, RNA in situ) PMID:12874115
- pdha1a: (Adult, RT-PCR) PMID:32710562
- cbx4: (Adult, RT-PCR) PMID:32230868
- ugt5c2: (Adult, RT-PCR) PMID:24728488
- hspa4b: (Larval:Day 4, RNA in situ) PMID:21557452; (Larval:Protruding-mouth, RNA in situ) PMID:21557452; 2 more
- cd2: (Adult, RT-PCR) PMID:29904386
- oatx (organic anion transporter X): (Adult, RT-PCR) PMID:27519738
- iqgap2 (IQ motif containing GTPase activating protein 2): (Hatching:Long-pec, RNA in situ) PMID:26286209; (Larval:Day 4, RNA in situ) PMID:40239295; 2 more
- atp5f1b: (Adult, RT-PCR) PMID:32332781
- zfp36l1a: (Larval:Protruding-mouth, RNA in situ); (Larval:Day 5, RNA in situ)
- gpx4a: (Hatching:Long-pec, RNA in situ); (Pharyngula:High-pec, RNA in situ)
- plch1: (Adult, RT-PCR) PMID:17937501
- fdx1: (Larval:Day 5, RNA in situ) PMID:26650568; (Larval:Day 5, RNA in situ) PMID:29486070; 1 more
- cd79a (CD79a molecule, immunoglobulin-associated alpha): (Adult, RT-PCR) PMID:41439955
- snapc2: (Larval:Protruding-mouth, RNA in situ) PMID:22222761
- slc44a4: (Adult, RT-PCR) PMID:29042681
- wu:fc57f07: (Larval:Day 5, RNA in situ)
- ppp3ca: (Adult, RT-PCR) PMID:33986646
- dvl3a: (Larval:Protruding-mouth, RNA in situ) PMID:21215262
- cd9a (CD9 molecule a): (Pharyngula:High-pec, RNA in situ); (Hatching:Long-pec, RNA in situ)
- ftcd: (Pharyngula:Prim-15, RNA in situ); (Pharyngula:Prim-25, RNA in situ); 3 more
- polr1b: (Pharyngula:High-pec, RNA in situ); (Hatching:Long-pec, RNA in situ)
- gnrh3: (Adult, RT-PCR) PMID:16132106
- atp5mc1: (Hatching:Long-pec, RNA in situ); (Pharyngula:High-pec, RNA in situ)
- tcn2: (Larval:Day 5, RNA in situ) PMID:30237171
- irf1b: (Adult, RT-PCR) PMID:25535281; (Adult, RT-PCR) PMID:28373105
- slc2a9l1: (Larval:Protruding-mouth, RNA in situ) PMID:19458281; (Adult, RT-PCR) PMID:19458281
- mphosph10: (Adult, western) PMID:30773582; (Adult, immunohistochemistry) PMID:30773582
- mtor: (Adult, RT-PCR) PMID:31782040; (Adult, RT-PCR) PMID:21854210; 3 more
- pth3r: (Adult, RT-PCR) PMID:25872007
- ghsra: (Adult, RT-PCR) PMID:24928276
- tfam: (Adult, RT-PCR) PMID:34111526
- mrpl37: (Hatching:Long-pec, RNA in situ); (Pharyngula:High-pec, RNA in situ)
- col1a1a: (Larval:Day 5, RT-PCR) PMID:31016744; (Juvenile:Days 45-89, RT-PCR) PMID:17997003; 2 more
- ncoa2: (Adult, RT-PCR) PMID:18248177
- adrb2a: (Adult, RT-PCR) PMID:27580812; (Adult, RT-PCR) PMID:21490253; 1 more
- hspa4a (heat shock protein family A (Hsp70) member 4a): (Hatching:Long-pec, RNA in situ) PMID:21557452; (Larval:Protruding-mouth, RNA in situ) PMID:21557452; 2 more
- nfe2l2a: (Adult, RT-PCR) PMID:22174413; (Larval:Day 5, RNA in situ) PMID:22046393
- th: (Adult, RT-PCR) PMID:19603179
- sox4a: (Adult, RT-PCR) PMID:16631158
- zfyve9a: (Larval:Protruding-mouth, RNA in situ) PMID:24307302; (Hatching:Long-pec, RNA in situ) PMID:24307302
- aqp9b: (Adult, RT-PCR) PMID:19939263; (Larval:Day 4, RNA in situ) PMID:30951885
- elovl5: (Larval:Protruding-mouth, RNA in situ) PMID:32880080; (Adult, RT-PCR) PMID:32883522; 2 more
- wdr18: (Larval:Protruding-mouth, RNA in situ) PMID:21876750
- jag1b: (Larval:Day 4, RNA in situ) PMID:37255715; (Larval:Day 4, RNA in situ) PMID:29266316; 2 more
- llph: (Hatching:Long-pec, RNA in situ); (Pharyngula:High-pec, RNA in situ)
- sox17: (Larval:Protruding-mouth, RNA in situ) PMID:22313811; (Hatching:Long-pec, RNA in situ) PMID:22313811
- rhoua (ras homolog family member Ua): (Pharyngula:Prim-15, RNA in situ); (Pharyngula:Prim-25, RNA in situ)
- mif: (Adult, RT-PCR) PMID:18068224; (Larval:Protruding-mouth, RNA in situ) PMID:18068224
- selenot1a: (Pharyngula:Prim-15, RNA in situ); (Pharyngula:High-pec, RNA in situ); 2 more
- ugp2b: (Adult, RT-PCR) PMID:38803914
- atp6v1d: (Adult, RT-PCR) PMID:27171500
- p4htmb: (Adult, RT-PCR) PMID:20952382
- col6a2: (Adult, RT-PCR) PMID:31882701
- wsb1: (Adult, RT-PCR) PMID:18535746
- esd: (Larval:Day 5, RNA in situ)
- gls2b: (Larval:Day 5, RNA in situ) PMID:30266295; (Larval:Protruding-mouth, RNA in situ) PMID:25999794
- tulp3: (Adult, RT-PCR) PMID:35397207
- cyp1b1: (Adult, RT-PCR) PMID:17445853
- st3gal4: (Adult, RT-PCR) PMID:30405127
- cebpd (CCAAT enhancer binding protein delta): (Hatching:Long-pec, RNA in situ); (Pharyngula:High-pec, RNA in situ)
- rnu6-z2: (Adult, RT-PCR)
- clcn5b: (Adult, RT-PCR) PMID:26327813
- slbp (stem-loop histone mRNA binding protein): (Adult, RT-PCR) PMID:30185624
- abat: (Pharyngula:High-pec, RNA in situ); (Hatching:Long-pec, RNA in situ)
- idh3b: (Hatching:Long-pec, RNA in situ); (Pharyngula:High-pec, RNA in situ)
- ftr36: (Adult, RT-PCR) PMID:30366094
- cldng (claudin g): (Adult, RT-PCR) PMID:20553723
- prelid3b: (Pharyngula:High-pec, RNA in situ); (Hatching:Long-pec, RNA in situ)
- socs1a: (Adult, RT-PCR) PMID:18955058; (Adult, RT-PCR) PMID:21421851; 2 more
- bdnf: (Adult, immunohistochemistry) PMID:39475794; (Adult, RT-PCR) PMID:39475794; 1 more
- hmgcrb: (Juvenile:Days 45-89, RT-PCR) PMID:25064675; (Adult, RT-PCR) PMID:31301284
- grna.1: (Adult, RT-PCR) PMID:16277664
- aqp11: (Adult, RT-PCR) PMID:20149227
- kiss1: (Adult, RT-PCR) PMID:18509165; (Adult, RT-PCR) PMID:18045739
- slc4a2b: (Pharyngula:Prim-25, RNA in situ); (Adult, RT-PCR) PMID:21123736; 3 more
- smad4a: (Adult, RT-PCR) PMID:27477184
- pdgfrb: (Adult, RT-PCR) PMID:31016744; (Larval:Day 5, RT-PCR) PMID:31016744
- acy1: (Pharyngula:High-pec, RNA in situ); (Hatching:Long-pec, RNA in situ); 2 more
- cps1: (Adult, RT-PCR) PMID:23576614
- eif3ha: (Larval:Protruding-mouth, RNA in situ) PMID:20503360; (Hatching:Long-pec, RNA in situ) PMID:20503360
- chchd4b: (Larval:Protruding-mouth, RNA in situ) PMID:30457989
- hagh: (Larval:Day 5, RNA in situ)
- limk2 (LIM domain kinase 2): (Larval:Day 4, RNA in situ) PMID:17300993
- vtnb: (Hatching:Long-pec, RNA in situ); (Adult, RT-PCR) PMID:16631158; 7 more
- cbx2: (Adult, RT-PCR) PMID:32230868
- atp6v1h: (Adult, RT-PCR) PMID:23375000
- fasn: (Larval:Days 7-13, RT-PCR) PMID:33513687; (Juvenile:Days 45-89, RT-PCR) PMID:25064675; 13 more
- col1a1b: (Larval:Day 5, RT-PCR) PMID:31016744; (Larval:Day 5, RT-PCR) PMID:27562099; 2 more
- rcl1: (Larval:Protruding-mouth, RNA in situ) PMID:34019640; (Pharyngula:High-pec, RNA in situ); 4 more
- ccm2: (Larval:Protruding-mouth, RNA in situ) PMID:18951027
- cftr: (Adult, RT-PCR) PMID:20732993
- rhoab: (Larval:Day 4, RNA in situ) PMID:16019189; (Larval:Protruding-mouth, RNA in situ) PMID:16019189; 1 more
- tert: (Adult, RT-PCR) PMID:18157659
- mkrn4: (Adult, RT-PCR) PMID:21172006
- ftr84: (Adult, RT-PCR) PMID:28461211
- elovl4b: (Adult, RT-PCR) PMID:32883522
- vkorc1l1: (Adult, RT-PCR) PMID:25792234
- cav1: (Adult, RT-PCR) PMID:34111526
- mycla: (Adult, RT-PCR) PMID:16631158
- acadm: (Adult, RT-PCR) PMID:32332781
- parla: (Adult, RT-PCR) PMID:22506991
- tfa: (Larval:Day 4, RNA in situ) PMID:41783558; (Larval:Day 4, RNA in situ) PMID:16631158; 34 more
- ghsrb: (Adult, RT-PCR) PMID:20138234; (Adult, RT-PCR) PMID:24928276
- uqcrb: (Hatching:Long-pec, RNA in situ); (Pharyngula:High-pec, RNA in situ)
- nme7: (Adult, RT-PCR) PMID:19852809
- dync2li1: (Hatching:Long-pec, RNA in situ); (Pharyngula:High-pec, RNA in situ)
- sid4: (Pharyngula:High-pec, RNA in situ); (Larval:Protruding-mouth, RT-PCR) PMID:16631158; 15 more
- qsox1: (Pharyngula:High-pec, RNA in situ); (Hatching:Long-pec, RNA in situ)
- hes2.2 (hes family bHLH transcription factor 2, tandem duplicate 2): (Adult, RT-PCR) PMID:22808219
- igf1: (Adult, RT-PCR) PMID:31301284; (Adult, RT-PCR) PMID:28514663; 8 more
- gig2n: (Adult, RT-PCR) PMID:23593256
- dgat2: (Larval:Days 7-13, RT-PCR) PMID:33513687; (Larval:Day 6, RNA in situ) PMID:39510175
- irx1a (iroquois homeobox 1a): (Larval:Day 5, RNA in situ) PMID:31450023
- lepr: (Adult, RT-PCR) PMID:19941865; (Larval:Day 4, RNA in situ) PMID:19941865; 1 more
- ugt5a2: (Adult, RT-PCR) PMID:24728488
- ca2 (carbonic anhydrase 2): (Adult, RT-PCR) PMID:29738878; (Adult, RT-PCR) PMID:18322140
- lpar1: (Adult, RT-PCR) PMID:18606866
- tardbpb: (Adult, western) PMID:23427147
- rag2: (Adult, RT-PCR) PMID:41439955
- fabp1b.2: (Adult, RT-PCR) PMID:26658423
- shmt2: (Adult, RT-PCR) PMID:17664250; (Adult, western) PMID:17664250
- haao: (Hatching:Long-pec, RNA in situ); (Larval:Day 5, RNA in situ); 1 more
- cyp8b1.1: (Larval:Day 5, RNA in situ); (Pharyngula:High-pec, RNA in situ); 1 more
- sat1a.2: (Adult, RT-PCR) PMID:23326562
- slc2a12: (Adult, RT-PCR) PMID:19458281; (Adult, RT-PCR) PMID:35293264; 1 more
- fetub: (Larval:Protruding-mouth, RNA in situ) PMID:16631158; (Adult, RT-PCR) PMID:16631158; 2 more
- nkl.1: (Adult, RT-PCR) PMID:25813149
- actb1: (Adult, RT-PCR) PMID:18657447; (Adult, RT-PCR) PMID:17950365
- atic (5-aminoimidazole-4-carboxamide ribonucleotide formyltransferase/IMP cyclohydrolase): (Pharyngula:High-pec, RNA in situ); (Hatching:Long-pec, RNA in situ); 1 more
- slc2a5: (Adult, RT-PCR) PMID:19458281; (Larval:Protruding-mouth, RNA in situ) PMID:19458281
- eif3jb (eukaryotic translation initiation factor 3, subunit Jb): (Pharyngula:High-pec, RNA in situ); (Hatching:Long-pec, RNA in situ)
- irf6: (Larval:Protruding-mouth, RNA in situ) PMID:15939375; (Pharyngula:Prim-15, RNA in situ) PMID:15939375
- fgb: (Larval:Day 5, RNA in situ) PMID:24098662; (Larval:Day 5, RNA in situ); 4 more
- adgra3: (Adult, RT-PCR) PMID:25715737
- im:6901619: (Pharyngula:High-pec, RNA in situ); (Hatching:Long-pec, RNA in situ)
- raptor: (Larval:Day 4, RNA in situ) PMID:29246861
- slc8a4a: (Adult, RT-PCR) PMID:17915033
- sirt6: (Adult, RT-PCR) PMID:30208422
- slc2a3a: (Adult, RT-PCR) PMID:19458281
- creb3l3a: (Hatching:Long-pec, RNA in situ); (Larval:Day 5, RNA in situ) PMID:40449732; 2 more
- nr3c2: (Adult, RT-PCR) PMID:29071448; (Adult, RT-PCR) PMID:21887296
- itgb1b.1: (Adult, RT-PCR) PMID:16787535
- cbx6a: (Adult, RT-PCR) PMID:32230868
- pparaa: (Juvenile:Days 45-89, RT-PCR) PMID:31950220; (Adult, RT-PCR) PMID:30615194; 4 more
- mov10b.1: (Adult, RT-PCR) PMID:35886872
- zgc:85777: (Larval:Day 5, RNA in situ)
- crebbpa: (Larval:Day 5, RNA in situ)
- oxr1a (oxidation resistance 1a): (Adult, RT-PCR) PMID:34111665; (Adult, RT-PCR) PMID:32987694
- si:dkey-14k9.3: (Larval:Day 5, RT-PCR) PMID:23336978
- gne: (Larval:Day 4, RNA in situ) PMID:24488768
- pck1: (Pharyngula:Prim-15, RNA in situ); (Larval:Protruding-mouth, RNA in situ) PMID:25999794; 12 more
- hmox2b: (Adult, RT-PCR) PMID:27671773
- mia3: (Larval:Day 5, RNA in situ)
- esr2b: (Hatching:Long-pec, RNA in situ); (Pharyngula:Prim-15, RNA in situ); 7 more
- mstnb (myostatin b): (Adult, RT-PCR) PMID:17289047
- snx17: (Hatching:Long-pec, RNA in situ) PMID:25408867; (Larval:Protruding-mouth, RNA in situ) PMID:22213104
- epor (erythropoietin receptor): (Adult, RT-PCR) PMID:17579187
- ptpn1: (Adult, RT-PCR) PMID:18955058
- parn: (Adult, RT-PCR) PMID:37340076
- nme3: (Adult, RT-PCR) PMID:19852809
- cox5bb (cytochrome c oxidase subunit 5Bb): (Adult, RT-PCR) PMID:20233836
- npy8ar: (Adult, RT-PCR) PMID:23508731
- fgl1b: (Larval:Day 4, RNA in situ) PMID:26047702; (Larval:Protruding-mouth, RNA in situ) PMID:26047702; 2 more
- foxl1: (Larval:Day 5, RT-PCR) PMID:23336978
- uqcrc1: (Hatching:Long-pec, RNA in situ); (Pharyngula:Prim-25, RNA in situ); 1 more
- bms1: (Hatching:Pec-fin, RNA in situ) PMID:23021545; (Larval:Protruding-mouth, RNA in situ) PMID:23021545
- neu3.2: (Adult, RT-PCR) PMID:32686823
- gig2j: (Adult, RT-PCR) PMID:23593256
- eif2ak4: (Adult, RT-PCR) PMID:32710562
- irx1b: (Larval:Day 5, RNA in situ) PMID:31450023
- wu:fc26d05: (Adult, RT-PCR) PMID:16631158
- zbtb16b: (Larval:Protruding-mouth, RNA in situ) PMID:26719025; (Adult, RT-PCR) PMID:26719025
- nr5a5: (Adult, RT-PCR) PMID:15725073
- glulc (glutamate-ammonia ligase (glutamine synthase) c): (Adult, RT-PCR) PMID:22750401
- abhd5a: (Adult, RT-PCR) PMID:34111526
- mdh1aa: (Pharyngula:High-pec, RNA in situ); (Hatching:Long-pec, RNA in situ); 1 more
- sod2 (superoxide dismutase 2, mitochondrial): (Pharyngula:Prim-25, RNA in situ); (Pharyngula:Prim-15, RNA in situ); 7 more
- trmt2a: (Pharyngula:Prim-15, RNA in situ); (Pharyngula:Prim-25, RNA in situ)
- scn4bb: (Adult, RT-PCR) PMID:17623065
- pyyb (peptide YYb): (Adult, RT-PCR) PMID:23508731
- myb: (Adult, RT-PCR) PMID:39621022
- tac1: (Adult, RT-PCR) PMID:22430310
- apoeb: (Adult, RT-PCR) PMID:22205629; (Adult, RT-PCR) PMID:28107429
- defbl3: (Adult, RT-PCR) PMID:16540171
- zgc:100846: (Adult, RT-PCR) PMID:23720273
- znhit1: (Adult, RT-PCR) PMID:23593122
- lamb1a: (Pharyngula:Prim-15, RNA in situ); (Larval:Day 6, RT-PCR) PMID:27562099; 2 more
- cdkl1: (Adult, RT-PCR) PMID:21747697
- ptges3a (prostaglandin E synthase 3a (cytosolic)): (Larval:Day 4, RNA in situ) PMID:15576635
- habp2 (hyaluronan binding protein 2): (Larval:Days 7-13, RNA in situ); (Larval:Day 4, RNA in situ) PMID:28982700
- khdrbs1a: (Larval:Protruding-mouth, RNA in situ); (Adult, RT-PCR) PMID:29354154
- cd209: (Adult, western) PMID:19890038
- slc38a4: (Adult, RT-PCR) PMID:16631158
- neu3.3: (Adult, RT-PCR) PMID:32686823; (Adult, RT-PCR) PMID:30405127
- tac3a: (Adult, RT-PCR) PMID:22580006; (Adult, RT-PCR) PMID:22689988
- nqo1: (Larval:Protruding-mouth, RNA in situ) PMID:32889095; (Larval:Days 7-13, RNA in situ) PMID:32889095; 4 more
- sting1: (Adult, RT-PCR) PMID:32285982
- bmp10: (Adult, RT-PCR) PMID:31828546
- mt2: (Adult, RT-PCR) PMID:18987288; (Adult, RT-PCR) PMID:18754393; 3 more
- acot17: (Larval:Day 5, RNA in situ); (Pharyngula:High-pec, RNA in situ); 1 more
- dhps: (Larval:Protruding-mouth, RNA in situ) PMID:26299433
- epas1a: (Adult, RT-PCR) PMID:24613281
- gchfr: (Adult, RT-PCR) PMID:16631158
- echs1: (Larval:Day 5, RNA in situ); (Adult, RT-PCR) PMID:32332781; 1 more
- aclya: (Adult, RT-PCR) PMID:32332781; (Adult, RT-PCR) PMID:31782040
- slc9a8: (Adult, RT-PCR) PMID:17913841
- sat1a.1: (Adult, RT-PCR) PMID:23326562
- ugt5a5: (Adult, RT-PCR) PMID:24728488
- ugt5b3: (Adult, RT-PCR) PMID:24728488
- im:6910558: (Larval:Day 5, RNA in situ)
- sbds: (Hatching:Long-pec, RNA in situ) PMID:18356737; (Larval:Protruding-mouth, RNA in situ) PMID:18356737
- pex19: (Adult, mass spec) PMID:41268363
- etv7: (Adult, RT-PCR) PMID:24357328
- ccdc57: (Adult, RT-PCR) PMID:36669737
- rnasel2: (Adult, RT-PCR) PMID:17347156; (Adult, RNA in situ) PMID:18852033
- ifit11: (Adult, RT-PCR) PMID:24950240
- cers5: (Larval:Day 5, RNA in situ) PMID:23203913
- wu:fi15h08: (Adult, RT-PCR) PMID:16631158
- tacr3a: (Adult, RT-PCR) PMID:22689988; (Adult, RT-PCR) PMID:22580006
- c3a.6 (complement C3a, tandem duplicate 6): (Adult, RT-PCR) PMID:24926798
- st6galnac1.2: (Adult, RT-PCR) PMID:30405127
- cd248b: (Adult, RT-PCR) PMID:40097701
- adgre14: (Adult, RT-PCR) PMID:25715737
- serpinf2a (serpin peptidase inhibitor, clade F (alpha-2 antiplasmin, pigment epithelium derived factor), member 2a): (Adult, RT-PCR) PMID:16631158; (Larval:Day 4, RNA in situ) PMID:16631158; 2 more
- bmpr1aa: (Adult, RT-PCR) PMID:19546304
- rnaset2: (Adult, RT-PCR) PMID:19619322
- hnf4a: (Adult, RT-PCR) PMID:16631158; (Adult, RT-PCR) PMID:23593122; 13 more
- ugt1b5: (Adult, RT-PCR) PMID:24728488
- nkl.3 (NK-lysin tandem duplicate 3): (Adult, RT-PCR) PMID:25813149
- itih3a.1: (Larval:Day 4, RNA in situ) PMID:28982700
- dldh: (Hatching:Long-pec, RNA in situ); (Pharyngula:High-pec, RNA in situ)
- asgr1a: (Hatching:Long-pec, RNA in situ) PMID:31689552; (Larval:Day 4, RNA in situ) PMID:31689552; 2 more
- hamp: (Larval:Protruding-mouth, RNA in situ) PMID:21283739; (Larval:Protruding-mouth, RNA in situ) PMID:29897731; 9 more
- malat1: (Adult, RT-PCR) PMID:30248354; (Larval:Protruding-mouth, RNA in situ) PMID:30248354
- casp3a: (Adult, RT-PCR) PMID:34111526; (Larval:Day 4, RNA in situ) PMID:29791492
- angptl1a: (Adult, RT-PCR) PMID:15939380
- ptpn6: (Adult, RT-PCR) PMID:19013191
- hmox1b: (Adult, RT-PCR) PMID:27671773
- cbx7a (chromobox 7a): (Adult, RT-PCR) PMID:32230868
- cldn2: (Adult, RT-PCR) PMID:20553723
- her11: (Adult, RT-PCR) PMID:22808219
- pdx1: (Pharyngula:Prim-15, RNA in situ) PMID:12618131
- hm13: (Larval:Day 5, RNA in situ)
- esrp2: (Pharyngula:High-pec, RNA in situ); (Hatching:Long-pec, RNA in situ); 1 more
- nip7: (Pharyngula:High-pec, RNA in situ); (Hatching:Long-pec, RNA in situ)
- valopb: (Adult, expression assay) PMID:26450929
- ifrd2: (Hatching:Long-pec, RNA in situ); (Pharyngula:High-pec, RNA in situ)
- pot1: (Adult, RT-PCR) PMID:28437249
- ahcy (adenosylhomocysteinase): (Larval:Day 4, RNA in situ) PMID:16631158; (Larval:Day 5, RNA in situ) PMID:16631158; 4 more
- tsc2: (Adult, RT-PCR) PMID:31782040
- xpa: (Adult, RT-PCR) PMID:17662478
- s100z: (Adult, RT-PCR) PMID:18275604
- tpi1a: (Adult, RT-PCR) PMID:27292639
- kita: (Adult, RT-PCR) PMID:20200213
- cyp26a1: (Larval:Day 4, RNA in situ) PMID:38699158
- vps39: (Hatching:Long-pec, RNA in situ) PMID:18077594; (Larval:Day 5, RNA in situ) PMID:18077594; 1 more
- itln5: (Adult, RT-PCR) PMID:19100836
- epcam: (Adult, RT-PCR) PMID:29042681
